# DLD1

Organism: Homo sapiens
Source: Harmonizome dataset CCLE Cell Line Gene CNV Profiles
Set type: cell line
Association: gene-cell line associations by copy number variation of gene across cell lines
Measurement: copy number variation by microarray

Human colon adenocarcinoma established from a colorectal adenocarcinoma. (BRENDA Tissue and Enzyme Source Ontology, BTO_0000391)

High copy number (242):
OR51B5, CCSER1, MYOZ3, ATF6B, ERG, NAALADL2, TNXB, KNL1, TMEM51, RAD51-AS1, C15orf62, RMDN3, DNAJC17, GCHFR, RAD51, TNNT3, BET1L, CIMAP1A, KCNQ1DN, KCNQ1OT1, MRPL23, MRPL23-AS1, MIR675, H19, TNNI2,
SYT8, CTSD, IFITM10, KCNQ1, TSSC4, CD81, TRPM5, CDKN1C, FRK, MIR4298, FAM99A, NLRP6, PGGHG, RIC8A, IFITM5, LSP1, IFITM2, SIGIRR, PKP3, DUSP8, ANO9, KRTAP5-AS1, KRTAP5-1, KRTAP5-4, KRTAP5-2,
IFITM1, IFITM3, CARS1, PHLDA2, SNORA54, NAP1L4, MRGPRG, MRGPRG-AS1, MRGPRE, ASCL2, C11orf21, TSPAN32, SLC67A1, SLC67A1-AS, OSBPL5, SIRT3, FAM99B, SCT, CDHR5, DRD4, B4GALNT4, KRTAP5-6, OR52I1, OR52I2, TRIM68,
PTDSS2, KRTAP5-5, PSMD13, OR51G2, OR51G1, OR51T1, KRTAP5-3, OR52R1, OR51F2, BRSK2, OR51F1, OR52K1, OR52K2, OR51S1, OR51A7, OR7E12P, ZNF195, OR52D1, ART5, OR52E2, OR52A1, OR52A5, RNH1, MIR210HG, MIR210,
HRAS, LRRC56, LMNTD2, RASSF7, TOLLIP-DT, MUC2, TOLLIP, MUC5B, IRF7, POLR2L, CD151, CEND1, CRACR2B, SNORA52, PNPLA2, TSPAN4, SLC25A22, RPLP2, PIDD1, MUC6, CHID1, AP2A2, EPS8L2, TMEM80, LOC171391,
GATD1, DEAF1, FAM153A, TRIM21, CHRNA10, ART1, OR51B2, OR51B6, OR51B4, OR51M1, OR51L1, MMP26, OR51Q1, OR51E2, OR52J3, HBE1, HBD, LOC143666, PHRF1, HBBP1, HBB, OR51V1, TALDO1, OR51D1, OR52M1,
C11orf40, OR51E1, OR51I1, NUP98, OR51I2, TRPC2, HBG2, OR52B4, RHOG, PGAP2, MIR4686, TSSC2, ZNF385B, HBG1, MIR4687, INS, TH, IGF2, MIR483, IGF2-AS, INS-IGF2, RIC3, LMO1, OR5P3, TUB,
NLRP10, EIF3F, OR10A6, OR10A3, DNAAF10, PNO1, OR5E1P, STIM1, LOC283299, RRM1, CFAP221, TMEM177, LOC100506082, RBMXL2, ZNF214, NLRP14, TIMM10B, ARFIP2, OR2AG1, OR6A2, OR2AG2, OR2D2, OR10A4, OR10A2, ILK,
RRP8, TAF10, DNHD1, TPP1, GVINP1, DCHS1, OR10A5, OR2D3, C1D, BMP10, ARHGAP25, CNRIP1, PLEK, PROKR1, PPP3R1, MRPL17, OR56A1, HPX, OR52L1, SNORA36C, ZNF215, NFU1, LOC100133920, GFPT1, ASCL3,
SYT9, GKN2, MIR3126, OR56B4, FBXO48, RPL27A, SNORA3B, TRIM66, SNORA3A, OR56A3, OR56A5, SNORA23, APBB1, SMPD1, AKIP1, C11orf16, OR56A4

Low copy number (65):
- CYP7B1 (cytochrome P450 family 7 subfamily B member 1)
- OTULIN (OTU deubiquitinase with linear linkage specificity)
- LATS1 (large tumor suppressor kinase 1)
- HTR7 (5-hydroxytryptamine receptor 7)
- ARID3B (AT-rich interaction domain 3B)
- RAB38 (RAB38, member RAS oncogene family)
- TOP1MT (DNA topoisomerase I mitochondrial)
- SCRT2 (scratch family transcriptional repressor 2)
- PGCKA1 (PDCD10 and GCKIII kinases associated 1)
- OR2T27 (olfactory receptor family 2 subfamily T member 27)
- GGT3P (gamma-glutamyltransferase 3 pseudogene)
- RHPN1-AS1 (RHPN1 antisense RNA 1)
- RHPN1 (rhophilin Rho GTPase binding protein 1)
- ZNF618 (zinc finger protein 618)
- NBPF4 (NBPF member 4)
- RHOU (ras homolog family member U)
- LCE1E (late cornified envelope 1E)
- LCE1D (late cornified envelope 1D)
- CHST9 (carbohydrate sulfotransferase 9)
- PREP (prolyl endopeptidase)
- SLC8A1 (solute carrier family 8 member A1)
- KIR2DS4 (killer cell immunoglobulin like receptor, two Ig domains and short cytoplasmic tail 4 (gene/pseudogene))
- TXNL4B (thioredoxin like 4B)
- ZNF804B (zinc finger protein 804B)
- SRGAP2B (SLIT-ROBO Rho GTPase activating protein 2B)
- NRN1 (neuritin 1)
- FAM217A (family with sequence similarity 217 member A)
- FAM50B (family with sequence similarity 50 member B)
- PPP1R3G (protein phosphatase 1 regulatory subunit 3G)
- MIR3691 (microRNA 3691)
- HP (haptoglobin)
- HPR (haptoglobin-related protein)
- ECI2 (enoyl-CoA delta isomerase 2)
- PRP4K (pre-mRNA processing factor kinase PRP4K)
- RPP40 (ribonuclease P/MRP subunit p40)
- TUBB2B (tubulin beta 2B class IIb)
- LINC01011 (long independently transcribed non-coding RNA 1011)
- LOC100507194
- TUBB2A (tubulin beta 2A class IIa)
- NQO2 (N-ribosyldihydronicotinamide:quinone dehydrogenase 2)
- HTATSF1P2 (HIV-1 Tat specific factor 1 pseudogene 2)
- BPHL (biphenyl hydrolase like)
- RIPK1 (receptor interacting serine/threonine kinase 1)
- TEX56P (testis expressed 56, pseudogene)
- MIR4645 (microRNA 4645)
- SERPINB9 (serpin family B member 9)
- SERPINB9P1 (serpin family B member 9 pseudogene 1)
- SERPINB6 (serpin family B member 6)
- CDYL (chromodomain Y like)
- MIR4317 (microRNA 4317)
- PXDC1 (PX domain containing 1)
- SERPINB1 (serpin family B member 1)
- LY86-AS1 (LY86 antisense RNA 1)
- LIN54 (lin-54 DREAM MuvB core complex component)
- LYRM4 (LYR motif containing 4)
- WRNIP1 (WRN helicase interacting protein 1)
- LINC01600 (long independently transcribed non-coding RNA 1600)
- FOXC1 (forkhead box C1)
- F13A1 (coagulation factor XIII A chain)
- HUS1B (HUS1 checkpoint clamp component B)
- FOXQ1 (forkhead box Q1)
- FOXF2 (forkhead box F2)
- IRF4 (interferon regulatory factor 4)
- LRMDA (leucine rich melanocyte differentiation associated)
- FGD4 (FYVE, RhoGEF and PH domain containing 4)
